NECTIN2
Homo sapiens, miEAA, miRTarBase mature

microRNAs (3):
- hsa-miR-218-5p
- hsa-miR-320a-3p
- hsa-miR-335-5p
